Organism: Homo sapiens
Source: Harmonizome dataset HPO Gene-Disease Associations
Set type: phenotype
Association: gene-phenotype associations by mapping disease genes to disease phenotypes
Measurement: association by data aggregation

Genes (36):
ABCD3, ADA, AK2, AKT1, ANTXR2, ARVCF, ATM, CHD7, COMT, DCLRE1C, EPG5, ERCC8, FAM111A, FRAS1, FREM2, G6PC3, GP1BB, GRIP1, HIRA, IL2RG, NBN, NDE1, PEX5, POLR1C, POLR1D,
PTEN, RAG1, RAG2, SEMA3E, TBX1, TCOF1, TP63, TTC7A, UFD1, WAS, WIPF1

Gene list: abnormality of the thymus
Abnormality of the thymus, an organ located in the upper anterior portion of the chest cavity just behind the sternum and whose main function is to provide an environment for T lymphocyte maturation. (Human Phenotype Ontology, HP_0000777)
Link: http://compbio.charite.de/hpoweb/showterm?id=HP:0000777
